# spermatid nucleus differentiation (GO:0007289)

Organism: Drosophila melanogaster
Source: FlyEnrichr library GO Biological Process GeneRIF Predicted zscore
Set type: genes predicted for the term from their co-expression with genes already linked to it

Genes (117):
- Acam (Androcam)
- achi (achintya)
- Ack (Activated Cdc42 kinase)
- Acp26Aa (Accessory gland protein 26Aa)
- Acp62F (Accessory gland protein 62F)
- ana1 (anastral spindle 1)
- Atf-2 (Activating transcription factor-2)
- Atg16 (Autophagy-related 16)
- ATP7 (ATP7)
- bb8 (big bubble 8)
- bel (belle)
- betaTub85D (beta-Tubulin at 85D)
- bru1 (bruno 1)
- capu (cappuccino)
- Cdc7 (Cdc7 kinase)
- Cdlc2 (Cytoplasmic dynein light chain 2)
- CG10298 (uncharacterized protein)
- CG14740 (uncharacterized protein)
- CG33791 (uncharacterized protein)
- chb (chromosome bows)
- cmb (combover)
- cnn (centrosomin)
- Cp110 (Centriolar coiled coil protein 110kDa)
- CSN1a (COP9 signalosome subunit 1a)
- Cul3 (Cullin 3)
- cup (cup)
- CYLD (Cylindromatosis)
- dany (distal antenna-young)
- DCAF12 (DDB1 and CUL4 associated factor 12)
- Den1 (Deneddylase 1)
- Dis3l2 (Dis3 like 3'-5' exoribonuclease 2)
- Drp1 (Dynamin related protein 1)
- Duba (Deubiquitinating enzyme A)
- eIF4E3 (eukaryotic translation initiation factor 4E3)
- endos (endosulfine)
- Erk7 (Extracellularly regulated kinase 7)
- exu (exuperantia)
- Fancm (Fanconi anemia group M helicase)
- garz (gartenzwerg)
- Gem3 (Gemin 3)
- gish (gilgamesh)
- hmw (hemingway)
- Hsp60C (Heat shock protein 60C)
- HtrA2 (HTRA2-related serine protease)
- JIL-1 (JIL-1 kinase)
- Kap-alpha1 (karyopherin alpha1)
- kat-60L1 (katanin p60-like 1)
- Kebab (Kinetochore and EB1 associated basic protein)
- kermit (kermit)
- Klp59C (Kinesin-like protein at 59C)
- Klp59D (Kinesin-like protein at 59D)
- knon (knotted onions)
- Lasp (lasp)
- Lkb1 (Lkb1 kinase)
- lobo (lost boys)
- loqs (loquacious)
- MAN1 (MAN1)
- MCPH1 (Microcephalin)
- mei-S332 (meiotic from via Salaria 332)
- mfrn (mitoferrin)
- mib2 (mind bomb 2)
- mil (milkah)
- Miro (Mitochondrial Rho)
- Mlf (Myelodysplasia/myeloid leukemia factor)
- ms(3)K81 (male sterile (3) K81)
- Mst77F (Male-specific transcript 77F)
- mtsh (mitoshell)
- mud (mushroom body defect)
- neb (nebbish)
- Ntf-2r (Nuclear transport factor-2-related)
- orb (oo18 RNA-binding protein)
- orb2 (orb2)
- ord (orientation disruptor)
- park (parkin)
- Pcyt2 (Phosphocholine cytidylyltransferase 2)
- Pen (Pendulin)
- Pi4KIIalpha (Phosphatidylinositol 4-kinase II alpha)
- Pkd2 (Polycystic kidney disease 2)
- Prosalpha4T1 (Proteasome alpha4 subunit, Testis-specific 1)
- Prosalpha6T (Proteasome alpha6 subunit, Testis-specific)
- ProtB (Protamine B)
- Prx4 (Peroxiredoxin 4)
- Rhau (RHAU helicase)
- RhoGEF3 (Rho guanine nucleotide exchange factor 3)
- Root (Rootletin)
- Rtf1 (Rtf1)
- Sac1 (Sac1 phosphatase)
- Sirt2 (Sirtuin 2)
- slmb (supernumerary limbs)
- Smurf (SMAD specific E3 ubiquitin protein ligase)
- Snp (Snipper)
- spag (spaghetti)
- spn-F (spn-F)
- sra (sarah)
- Srpk79D (Serine-arginine protein kinase at 79D)
- Strip (Striatin interacting protein)
- sws (swiss cheese)
- tant (tantalus)
- tilB (touch insensitive larva B)
- tio (tiptop)
- toc (toucan)
- topi (matotopetli)
- Topors (Topoisomerase I-interacting protein)
- Trap1 (Trap1)
- twin (twin)
- Ube3a (Ubiquitin protein ligase E3A)
- Ubi-p63E (Ubiquitin-63E)
- Uch (Ubiquitin carboxy-terminal hydrolase)
- Ucp4C (Uncoupling protein 4C)
- Usp47 (Ubiquitin specific protease 47)
- Usp7 (Ubiquitin-specific protease 7)
- vis (vismay)
- Vps8 (Vacuolar protein sorting 8)
- wash (washout)
- Wee1 (Wee1 kinase)
- YME1L (YME1 like ATPase)
- yuri (yuri gagarin)
